microRNA set: Leukemia lymphoblastic
Species: Homo sapiens
Database: miEAA, MNDR precursor

microRNAs (14):
hsa-mir-19b-1 hsa-mir-128-1 hsa-mir-221 hsa-mir-19a hsa-mir-146b hsa-mir-126 hsa-mir-191 hsa-mir-20a hsa-mir-128-2 hsa-mir-223 hsa-mir-17 hsa-mir-92a-1 hsa-mir-425 hsa-mir-629
